MP_INCREASED_IMMATURE_NK_CELL_NUMBER
Mus musculus, MSigDB 2026.2.Mm, Mammalian Phenotype Ontology

increase in the number of NK cells lacking expression of the maturation marker CD11b

Exact source: MP:0013667

Members (9):
Arpc1b Asb2 Cox14 Gm36723 Gmds Il18bp Kctd9 Pgap4 Tmprss6
